# primary cerebellar degeneration

Organism: Drosophila melanogaster
Source: Alliance of Genome Resources disease annotations
Evidence codes: IEA electronic annotation

A heterogenous group of degenerative syndromes marked by progressive cerebellar dysfunction either in isolation or combined with other neurologic manifestations. Sporadic and inherited subtypes occur. Inheritance patterns include autosomal dominant, autosomal recessive, and X-linked.

Associated genes (10):
- cac (cacophony): marker via orthology, IEA based on CACNA1A (Hsa) | implicated via orthology, IEA based on CACNA1A (Hsa)
- CG3107 (uncharacterized protein): implicated via orthology, IEA based on CYM1 (Sce)
- CG4975 (uncharacterized protein): implicated via orthology, IEA based on ATXN10 (Hsa)
- Dcp-1 (Death caspase-1): implicated via orthology, IEA based on CASP7 (Hsa)
- inaC (inactivation no afterpotential C): implicated via orthology, IEA based on PRKCG (Hsa)
- key (kenny): marker via orthology, IEA based on OPTN (Hsa)
- Pkc53E (Protein C kinase 53E): implicated via orthology, IEA based on PRKCG (Hsa)
- Sil1 (Sil1 nucleotide exchange factor): implicated via orthology, IEA based on SIL1 (Hsa)
- Tbp (TATA binding protein): implicated via orthology, IEA based on TBP (Hsa)
- tws (twins): implicated via orthology, IEA based on PPP2R2B (Hsa)

Further genes annotated to more specific terms (138):
ABCB7, Afg3l2, AlaRS, AlaRS-m, Aptx, Asator, Atg5, Atg6, Atg7, ATP8A, Atx-1, Atx2, Atxn7, Axs, b6, beta-Spec, betaTub56D, betaTub60D, betaTub85D, betaTub97EF, Brf, Ca-alpha1T, Ca-beta, Ca-Ma2d, CAH16,
CAH5, CAH6, CAH7, CAH8, CAH9, Camta, Capr, CG10026, CG11593, CG3662, CG41099, CG7394, CG7741, CG8728, Coa7, cocoon, Coq4, Coq8, Dab, Eaat1, eEF2, elm, Elo68alpha, Elo68beta, EMC1,
fh, fuss, Gdap2, Gfat1, Gfat2, Girdin, gkt, Gnf1, Gug, HDAC4, HGTX, Hsc70-4, Ir25a, Ir8a, Itpr, kug, L2HGDH, LpR1, LpR2, lt, LysRS, mAcon1, mAcon2, mei-41, MetRS-m,
mre11, Msp300, mst, mt:ATPase6, mt:ND1, mtDNA-helicase, MTPAP, Nep1, Nep2, Nep4, Nop56, Nup107, Nup133, p53, PCNA, PCNA2, Pld3, ple, PMCA, PNKP, PNPase, PolG1, PolG2, Polr3B, Prx3,
pum, Rab3, rempA, rig, Rubicon, Setx, Shal, Shaw, slo, snz, stj, stol, STUB1, sws, Syb, Syt14, TBPH, Tcs1, Tcs3, Tcs5, Tcs6, tefu, Tg, THG, Top1,
Uba5, Ufm1, unc-104, Vmat, Vps11, Vps13, Vps13D, Wdr81, wuho, Wwox, XRCC1, yata, zfh2

Identifier: DOID:9277
Synonyms: corticostriatal spinal degeneration; corticostriatal-spinal degenerations; Early Onset Cerebellar Ataxia; Familial Spinocerebellar Degeneration; familial spinocerebellar degenerations; Hereditary Spinocerebellar Degeneration
Parent terms: is a neurodegenerative disease; is a cerebellar disease; is a spinal cord disease; is a Nervous System Heredodegenerative Disorders
Child terms with annotated genes: infantile cerebellar-retinal degeneration (2); neurodevelopmental disorder with cerebellar atrophy and motor dysfunction (1); cerebellar atrophy, developmental delay, and seizures (1); cerebellar atrophy with seizures and variable developmental delay (3); autosomal recessive spinocerebellar ataxia 2 (1); Galloway-Mowat syndrome (7); cerebellar atrophy, visual impairment, and psychomotor retardation (1); Friedreich ataxia (2); olivopontocerebellar atrophy (6); Spinocerebellar Ataxias (131)
